ckap5
Homo sapiens, Harmonizome dataset GeneRIF Biological Term Annotations

cytoskeleton associated protein 5. This gene encodes a cytoskeleton-associated protein which belongs to the TOG/XMAP215 family. The N-terminal half of this protein contains a microtubule-binding domain and the C-terminal half contains a KXGS motif for binding tubulin dimers. This protein has two distinct roles in spindle formation; it protects kinetochore microtubules from depolymerization and plays an essential role in centrosomal microtubule assembly. This protein may be necessary for the proper interaction of microtubules with the cell cortex for directional cell movement. It also plays a role in translation of the myelin basic protein (MBP) mRNA by interacting with heterogeneous nuclear ribonucleoprotein (hnRNP) A2, which associates with MBP. Alternatively spliced transcript variants encoding different isoforms have been identified. [provided by RefSeq, Aug 2011] (NCBI Entrez Gene Database, 9793)

Set type: biological term
Association: gene-biological term associations from literature-supported statements describing functions of genes
Measurement: association by literature curation

Genes (6):
CKAP5, KIF11, KPNB1, RAN, SYMPK, TPX2
